Organism: Homo sapiens
Source: Harmonizome dataset PFOCR Pathway Figure Associations 2023
Set type: pathway

Genes (9):
SOCS1 IL7R IL6R SOCS3 RORA IL21R RORC FOXP3 STAT3

Gene list: PMC2782488__F1
Cytokine signaling modules in inflammatory responses. (Pathway Figure Optical Character Recognition, )
Study: PMC2782488
Link: https://pfocr.wikipathways.org/figures/PMC2782488__F1.html
